MYL10 (Homo sapiens): relations recorded in curated interaction databases

MYL10 interacts with ACSF3 (BioGRID) [PMID 33961781]; APP (BioGRID) [PMID 21832049]; BCKDK (BioGRID) [PMID 33961781]; BTF3 (BioGRID) [PMID 33644029]; COQ8B (BioGRID) [PMID 33961781]; CPS1 (BioGRID) [PMID 33961781]; CRAT (BioGRID) [PMID 33961781]; CYP24A1 (BioGRID) [PMID 33961781]; D2HGDH (BioGRID) [PMID 33961781]; DARS2 (BioGRID) [PMID 33961781]; DCAF6 (BioGRID) [PMID 33961781]; EARS2 (BioGRID) [PMID 33961781]; ELAC2 (BioGRID) [PMID 33961781]; IQGAP1 (IntAct/BioGRID) [PMID 26186194, 28514442, 33961781]; LARS2 (BioGRID) [PMID 33961781]; MARS2 (BioGRID) [PMID 33961781]; MCCC1 (BioGRID) [PMID 33961781]; MIPEP (BioGRID) [PMID 33961781]; MTO1 (BioGRID) [PMID 33961781]; MYO19 (IntAct/BioGRID) [PMID 26186194, 28514442, 33961781]; NARS2 (BioGRID) [PMID 33961781]; POLG (BioGRID) [PMID 33961781]; PRORP (BioGRID) [PMID 33961781]; TARS2 (BioGRID) [PMID 33961781]; TMLHE (BioGRID) [PMID 33961781].
MYL10 interacts with ZMYND19 (BioGRID) [PMID 33961781]; ZNF76 (IntAct/BioGRID) [PMID 32296183].